Organism: Homo sapiens
Source: Enrichr library Enrichr Users Contributed Lists 2020
Set type: gene lists contributed by users
Resource: https://maayanlab.cloud/Enrichr

Genes (190):
SAT2, DTX1, PEX11G, HPDL, ARID3A, MSANTD3-TMEFF1, NUDT17, LYPD1, GBP3, PNPLA7, MT1X, EHMT2, KCNE1, LY6H, CBR4, NXPH4, CRIP3, ACADS, GDF7, PPBP, SPOCK1, THEM5, PLA2G6, LRRC37A3, MAFG,
SOX12, RAB3A, FAHD2A, THBS4, SCNM1, GTF2IRD1, OTUB2, CDC37L1, PIGU, HTR1D, CDNF, DNASE1, TEX19, GABRD, SLCO1B1, GABARAPL3, RNF157, SORT1, TMEFF1, SH3PXD2B, SACK1H, MAP2K3, PDGFA, SCAMP3, UNC5A,
AQP7, BCAN, MESP1, APC2, PYGB, IQCE, MRAP2, IDUA, STXBP6, ABLIM3, ESM1, LY6E, QDPR, TMEM145, HOXD9, CPLX2, CLYBL, CBX8, ZNF775, MEX3A, CCT6B, HIGD1B, STX1A, HSPB1, ALPK3,
PLVAP, RHPN1, ZNF219, ANKRD52, RAB6B, SLC4A4, GPAA1, CCT3, UNC119B, MSX1, COXFA4L2, SAC3D1, GADD45B, HMGA1, PLEKHH1, HS3ST3B1, IRAK1, CEBPD, TOMM40L, MT2A, MSTO1, SEMA4F, MAPT, KBTBD11, GSDMC,
CAMK2B, APLN, MMAA, MTHFD2L, DGKI, RNF24, CD81, PVT1, SIX2, MAST3, LRRC37A2, ITGA2, DNAH14, LRRC37A, KLC2, CYP2W1, FAHD2B, CMTM4, EFNA4, HDAC11, HOXD10, GAS5, ABCC10, FLAD1, LRRC14,
SIX4, SP6, MANF, PIGC, SLC35E4, NMB, LAGE3, MSRA, COMT, GBP1, FXN, PYGO2, PITX1, SLC7A11, LRRC37B, ARTN, ATOH8, TUSC1, LAMC1, CLCNKA, TIGD5, MYOM2, TLCD1, SMG5, SLCO1B3,
AACS, EPS8L3, GLA, MPP3, FATE1, SCRIB, SIX1, GRAMD1A, AVPI1, PLXNA1, QTGAL, CLCNKB, FBXL18, SPSB2, IGF2, GABARAPL1, ALDH4A1, HS3ST3A1, CACNA1E, MAP2K1, SLCO1B7, RBM24, FBXO32, NRG2, NFIL3,
SMYD3, MACROD1, PAFAH1B3, PLOD3, SSR2, FIBCD1, TPD52L1, HES2, AMIGO3, AQP7B, AQP7P3, PCBP4, SERTAD1, GBP2, TTLL1

Set: Liver Cancer Genes Analysis
